# nucleotide-sugar biosynthetic process (GO:0009226)

Organism: Caenorhabditis elegans
Source: WormEnrichr library GO Biological Process AutoRIF
Set type: genes linked to the term through PubMed papers that mention both

Genes (17):
- C36A4.4 (putative UDP-N-acetylglucosamine pyrophosphorylase)
- gfat-2 (glutamine--fructose-6-phosphate transaminase (isomerizing))
- glf-1 (Amine oxidase domain-containing protein)
- gna-2 (glucosamine-phosphate N-acetyltransferase)
- nstp-10 (GDP-fucose transporter;Sugar phosphate transporter domain-containing protein)
- nstp-4 (UDP-N-acetylglucosamine/UDP-N-acetylgalactosaminetransporter nstp-4)
- nstp-5 (UDP-galactose transporter)
- oga-1 (protein O-GlcNAcase)
- ogt-1 (UDP-N-acetylglucosamine--peptide N-acetylglucosaminyltransferase;protein O-GlcNAc transferase)
- sqv-1 (UDP-glucuronate decarboxylase)
- sqv-3 (Xylosylprotein 4-beta-galactosyltransferase)
- sqv-7 (UDP-sugar transporter sqv-7)
- sqv-8 (Galactosylgalactosylxylosylprotein 3-beta-glucuronosyltransferase sqv-8)
- srf-3 (UDP-galactose/UDP-N-acetylglucosamine transporter srf-3)
- tps-2 (Alpha,alpha-trehalose-phosphate synthase;Trehalose-6-phosphate phosphatase C-terminal domain-containing protein)
- tre-1 (Trehalase)
- tre-2 (Trehalase)
